Organism: Caenorhabditis elegans
Source: WormEnrichr library GO Biological Process AutoRIF Predicted zscore
Set type: genes predicted for the term from their co-expression with genes already linked to it

Genes (200):
adr-1, afd-1, alg-2, ama-1, ani-1, apr-1, asd-1, attf-2, B0511.12, bath-9, baz-2, bet-2, bltp-2, brf-1, C06A5.3, C06B8.7, C35E7.5, C41D11.3, C50B6.3, C50F2.2, cam-1, capg-1, cbp-1, ccr-4, cdc-14,
cdc-25.2, cdh-4, cdl-1, ced-4, ced-9, ceh-58, chd-3, chd-7, chdp-1, cht-1, cip-2A, citk-1, citk-2, cnt-2, coh-1, csb-1, csk-1, cyk-4, daf-1, dcap-2, depd-5, dip-2, dog-1, dpff-1, dpy-21,
dpy-27, dpy-28, ebax-1, EEED8.15, efl-1, efn-4, egl-27, emb-5, ergo-1, evl-14, F12F6.1, F31A3.5, F33E2.5, F46H5.4, fbxc-51, fcd-2, gei-4, gex-2, gex-3, gon-4, grld-1, gsox-1, hcp-6, hda-1, hel-1,
him-1, hmp-1, hmp-2, hmr-1, hrpa-1, hrpr-1, hsr-9, htz-1, icp-1, igcm-3, ing-3, inx-3, isw-1, jhdm-1, jmjd-2, K10C3.4, kle-2, lag-1, lat-1, let-418, let-526, let-711, let-765, lex-1, lgl-1,
lin-13, lin-36, lsd-1, lsy-12, lsy-22, mab-20, mbk-2, mcd-1, mcm-2, mcm-7, meg-2, mel-11, mep-1, mes-4, mig-38, mrck-1, mtm-3, mtm-5, noca-1, npp-10, npp-3, npp-7, npp-8, nrd-1, nurf-1,
panl-3, par-3, pbrm-1, pcmd-1, phf-10, picc-1, pig-1, pis-1, pkn-1, plk-1, pola-1, pole-1, ppm-1.D, pqe-1, pqn-59, pqn-65, pqn-87, prp-8, R09F10.3, rbr-2, rgr-1, rha-1, rif-1.1, rig-4, sam-10,
sax-3, scc-1, scc-3, sdc-1, set-16, sftb-1, sin-3, smc-3, smc-4, smk-1, snrp-200, spat-3, spdl-1, spr-5, spt-5, src-1, srgp-1, ssl-1, sumv-1, sup-17, sur-2, swsn-1, swsn-4, swsn-7, T09B4.5,
T26C12.3, tam-1, ten-1, tlk-1, tmem-131, tol-1, top-2, tres-1, trpp-9, trr-1, ttc-17, ubr-5, ulp-2, unc-40, unc-59, unc-71, unc-84, vab-1, W05H9.2, W05H9.4, wnk-1, wrm-1, xpo-1, Y48G1C.8, zen-4

Gene set: regulation of proteolysis (GO:0030162)
